# Carotid artery stenosis

Organism: Homo sapiens
Source: Human Phenotype Ontology gene annotations

Narrowing of the carotid arteries.

Genes with this phenotype in their diseases (7):
- AEBP1 (AE binding protein 1): Classical-like Ehlers-Danlos syndrome type 2 (ORPHA:536532, occasional); Ehlers-Danlos syndrome, classic-like, 2 (OMIM:618000, 1/2)
- HTRA1 (HtrA serine peptidase 1): cerebral arteriopathy, autosomal recessive, with subcortical infarcts and leukoencephalopathy 2 (OMIM:600142, 1/1)
- ABCA1 (ATP binding cassette subfamily A member 1): Tangier disease (ORPHA:31150, occasional)
- MYH11 (myosin heavy chain 11): aortic aneurysm, familial thoracic 4 (OMIM:132900, 1/1)
- ABCG8 (ATP binding cassette subfamily G member 8): sitosterolemia 1 (OMIM:210250, 1/1)
- YY1AP1 (YY1 associated protein 1): grange syndrome (OMIM:602531)
- ANO1 (anoctamin 1): moyamoya disease 7 (OMIM:620687)

Identifier: HP:0100546
Synonyms: Carotid stenosis; Narrowing of carotid artery
Parent terms: is a Abnormal carotid artery morphology; is a Arterial stenosis
